Phenotype: resistance to chemicals: increased (methyl methanesulfonate | sirolimus)
Species: Saccharomyces cerevisiae S288C
Database: Saccharomyces Genome Database phenotype annotations
Parent terms: is a resistance to chemicals: increased

Genes whose perturbation gives this phenotype (1):
- RNR1 (ribonucleotide-diphosphate reductase subunit RNR1): overexpression, classical genetics, sirolimus is rapamycin PMID:17698581
